Organism: Rattus norvegicus
Source: Gene Ontology annotations
Aspect: molecular function
Evidence codes: IBA biological aspect of ancestor; IDA direct assay; IEA electronic annotation; ISO sequence orthology

Genes annotated directly (7):
- LOC134486712 (platelet glycoprotein 4-like): enables, IDA PMID:10487979; ISO
- Cd36l1 (CD36 molecule like 1): enables, IDA PMID:10487979; ISO
- LOC100909977 (leukocyte surface antigen CD47-like): enables, IEA; IBA
- Cd47 (Cd47 molecule): enables, IEA; IBA; ISO
- Cd36 (CD36 molecule): enables, IDA PMID:10487979; ISO
- F2 (coagulation factor II, thrombin): enables, ISO
- Sdc4 (syndecan 4): enables, IBA; IEA; ISO

GO term: thrombospondin receptor activity
Combining with thrombospondin and transmitting the signal to initiate a change in cell activity.
Identifier: GO:0070053
Parent terms: is a signaling receptor activity
